Factor: RXRB (retinoid X receptor beta) (part 3 of 3)
Species: Homo sapiens
Database: GTRD 20.06
Method: at least one ChIP-seq meta-cluster of the factor in the promoter, -1000 to +100 bp from the transcription start site

Bound genes, continued:
CSPP1, CYBA, AP001160.3, KATNIP, LMAN1L, NFATC3, NR2F2-AS1, RNF19A, NDC80, TSPAN8, ERN1, POLR2E, ELFN1, ZIM2-AS1, CYP2E1, C1S, FMC1-LUC7L2, MIXL1, KIAA1586, PGM3, PTRH1, RAP2B, NXPH3, XRCC1, ENSG00000270419,
RHBDD3, LRIF1, MINDY2-DT, GEMIN5, PITRM1, C6orf62, RRAGC, GRAMD1A, GNAT1, SEPTIN8, ROCK2, ENSG00000260714, PNRC2, LOC100652967, DUSP12, FAM117B, PRKD2, NIPSNAP3B, AL807740.1, AC008572.1, ZNF696, DOCK4, RUNDC3A, SLC22A5, RPPH1,
EAPP, TEX10, ENSG00000267530, ABCC4, LETMD1, HMBS, TRMU, PCK1, ENSG00000268400, ERCC6L2-AS1, ENSG00000267396, TSACC, SZT2, ENSG00000272502, CXXC5-AS1, MRPL58, ACOX1, PPP1R3E, SIX5, MYO7A, VAMP2, ENSG00000230952, HERC3, SMLR1, CEBPG,
DIMT1, AKR1C4, TPPP2, CSNK1G1, NR2C2, ADAM11, TMPRSS6, PLIN2, MARCHF6, ZNF354B, ELOVL6, SREBF2, HLTF, PTGES2-DT, FRG1CP, JMJD7-PLA2G4B, METTL5, OAZ3, C5orf63, BICD1, PRRG2, LRIG3, TRAPPC2L, RRP15, SRSF4,
ORC4, RPS16, DBR1, TMEM140, PROSER3, ADRA2C, VWA8-AS1, ATXN7L3, TEX48, IGLV4-69, DGKA, TIMMDC1, TENT4A, ABHD3, ENSG00000280129, MND1, ENTPD3-AS1, TIMM22, C1orf52, PRKDC, LPIN2, MFSD8, RNU4-2, ABHD14A, DYNLRB2,
LINC00254, ENSG00000255790, ZC3H3, FBXO38, ISCA2, ENSG00000247199, EMC3, PFKFB2, ACBD5, MPND, AFP, HRH3, ZNF761, ARHGAP11A, ETV2, UTP25, RNF157, ABCA4, AC099313.1, AL133481.1, CAPZB, TMEM39A, TRIM36, RN7SL681P, BMERB1,
ONECUT2, BCL2L12, TRIM29, ENSG00000217801, REV1, CYP46A1, APP-DT, JRK, BCAP29, MARF1, AL365436.2, MRPL38, G3BP1, FOXN3, SBNO2, PSMD6, LRP12, UBA6, ENOPH1, ENSG00000279306, ENSG00000234535, COXFA4L3, ARMH2, AC025259.1, DNMT3A,
ODC1, GABARAP, AGK-DT, KRT18P67, RPL8, TUBGCP5, CST9, CEP250, AL020996.1, HNF4G, HSPB1, DFFA, ENSG00000231294, OGFR, STARD6, ZNF112, PPP4R2, HNRNPU, TBC1D8B, SLCO2A1, INCENP, GPRC5B, MYH7, IFI35, PDSS2,
AP3M2, WDR81, ANGPTL1, LEAP2, EVA1B, ROBO4, ARPC5L, ARID1A, SEMA3C, BHLHA15, SMARCC1, IFIT3, SOAT1, RDH5, AC007638.1, ENSG00000260170, SEMA6A, THOC5, EIF4A3, ECT2, ATP5F1D, MIR3131, MIR153-1, MFSD1, ENSG00000229666,
SMIM1, CATSPER4, ENSG00000272081, HAAO, AC009720.1, PPM1A, ENSG00000225990, UGDH-AS1, C1D, THEM4, KDM5D, LINC00240, CD7, LINC01128, NDUFB2, ITGB5, PAPOLA, OXA1L-DT, LRCH4, RPS6KB1, TUT1, CCNG2, SYT8, MCM6, ZBTB40,
TFR2, IQSEC1, NLRP12, AC012676.3, PTGES2, LPGAT1-AS1, LAMTOR2, PRMT9, MRRF, DDX56, ASAH1, ANKRD46, GRAMD4, H4C2, TTLL1, GPATCH4, CSF2, GREB1, COLCA1, ENSG00000230866, ATR, ZNF491, GLIS2-AS1, PRRT1B, DNAI1,
METRN, NKAIN1, NUP50, MTHFD1, UROD, NUDCD2, MROH7, MIR301B, ENSG00000238290, SOWAHD, PNPLA3, AC053503.5, LINC02522, SIRAL1, PIAS1, PRKCD, KDM2A, AC106028.2, FDX1, SIKE1, ENSG00000206828, C9orf85, IGLV10-54, HNRNPDL, PHRF1,
TSC22D1, VPS18, PSMC4, TOB1, AC005972.3, AC087239.1, MYO9A, MTHFS, ZNF747, STK4-DT, CSRNP3, FOXJ3, CHEK2, TVP23C, C15orf40, KMT2E, RABEP2, PCSK1N, HECTD3, LRCH3, RAPGEF3, UQCC5, ANXA9, AP4M1, PTMS,
ARFGAP1, RN7SL346P, ZNF461, TICAM1, TTC12-DT, WDR45B, MINCR, SRSF6, KHNYN, HOXA4, AC096920.1, ARHGDIB, H6PD, ATF6-DT, BRAP, BZW2, GLRX, RFPL2, ROR1, MPG, PET117, NT5E, PPEF1, EMG1-1, SEC24C,
ENSG00000124593, POLR3K, MUTYH, PUS10, Z99572.1, SLC22A31, RAN, CD68, PFKFB3, AC008667.3, ZNF268, ZSWIM3, B4GALT1, EBPL, TEX2, ALPK2, ENSG00000273432, MCM4, ENSG00000260342, DTD2, ALDH1A2, AC108134.2, ALDOA, TIMM8B, ITGB3,
ENSG00000246334, SCRIB, INSYN1, GRB7, STX10, KCNC4, BRSK2, C14orf93, CCDC47, DTD1, HSPE1, ACP2, INKA1, PDPK2P, FAM135A, PNPT1, CD46, RNF130, CASC11, PKD1L2, HCG20, ZNF572, EFNA1, DIP2C-AS1, AC097641.2,
STK10, POC5, AC016405.2, ENSG00000114374, UGT2B7, CYTH4, GGA1, ENSG00000254699, LINC02593, ZFP62, FANCA, IFT22, ZFP90, ENSG00000246263, STAT4-AS1, PARG, ENSG00000214999, HNF1A-AS1, LGI4, ENSG00000247844, UBC, C1QTNF1-AS1, ZNF879, LYSMD4, DVL3,
AGFG2, AC087752.3, ENSG00000251184, ATP5MC2, CTU2, MEIS2, ENSG00000273701, RAD18, ENSG00000258957, MTERF4, HS3ST5, RRP1, CASP3, ZBTB35, POLR3D, PRDM11, CDH13-AS2, DUSP9, ARHGAP19, FER1L4, ADRM1, POLM, TOM1, SPEF1, AL138831.2,
MRPL12, SPOPL, BEND6, OTUD4, AC068473.5, LIM2, GOT1-DT, AL008718.2, ADAM28, ENSG00000223745, CEP15, RARRES2, DDX51, DNAAF3, ENSG00000275634, CHMP4C, CUL7, B3GALT9, UBTF, CDC25A, GTSE1, ENSG00000176654, RWDD2A, LINC02880, ACSS2,
PINK1, ENSG00000255585, BAZ1A, PISD, PRADC1, AFAP1, SPTAN1, SETD2, TLN1, SLC22A4, NOC3L, CCDC146, EXOC6, ALKBH3, UBR2, CDK9, IKBKG, AC002310.2, ENSG00000236643, KLHL25, SNORD59A, KLHL22, NCMAP, MT1A, MAP4K3-DT,
LINC02537, UBL7-DT, ID2, PPIL6, TTL, THAP12, AUNIP, CLIC4, MYO15B, FUS, RAB9A, RAD23B, SYNGR2, RBM47, ENSG00000213234, AC020891.2, ENSG00000276386, CFAP65, AC008440.3, CFAP418, MED30, TTI2, ESAM-AS1, ENSG00000223791, LOC100506474,
ZNF226, SCO2, ARFIP2, KARS1, LINC02560, ENSG00000255400, PPP2R1A, BSDC1, AL031275.1, PAN3, CDYL2, MAD1L1, CCDC106, METAP2, OSER1-DT, SLC35F5, SORL1, ARL6IP5, SPEN, TGFBI, TATDN3, ZNHIT3, GRM1, CLK4, ENSG00000259130,
BX539320.1, FBXO17, IFNGR1, CCDC18, ZNF214, RAB30, TXNRD1, KCTD5, CCZ1, ENSG00000267140, ZNF441, BOLA3, LINC03146, HDAC5, GHRL, POLA1, IQSEC3, C17orf75, OGT, ZNF670-ZNF695, ZNF280B, PSMD3, GINS3, TMEM179, ZNF589,
ZBTB18, AL359182.1, AC005229.4, MSANTD2-AS1, CAT, VWA8, ALDOC, RNF19B, PLEKHM1, AL513165.1, ZNF138, SFXN3, AGBL5-AS1, YKT6, LOC124902108, CNOT6, SYP, CEP83, HDGF, NFE2L1, BCAR1, COG1, MED4, CENPF, N4BP2L1,
ENSG00000263063, TRIM33, PTBP1, ANO8, PCNA, APOBEC3C, MLPH, SAP30BP, LINC02614, ENTPD1-AS1, ENSG00000258924, AMDHD2, HIRA, BPTF, NELFCD, EPB41, LOC124900275, ZNF436-AS1, PDLIM1, MCPH1, CGRRF1, POGLUT2, ARL2BP, PGRMC2, IQGAP3,
ENSG00000277142, ENSG00000231711, COL9A3, USP54, BCAP31, DDX11L10, BZW1-AS1, RP2, MIR193BHG, HS3ST2, SNRPN, NOL3, AP003396.3, EIF3E, POLR2M, SCAMP3, FBXO22, RPL10A, ALG5, ZNF136, VPS25, LTA4H, IP6K2, ENSG00000272562, TRIM26,
DPH5-DT, TMEM38A, RASGRF1, LINC02175, SLC35A3, AGPAT3, CCT3, SLC67A2, NDST2, PARK7, FBXL9P, SURF6, MBD1, GDF9, RNVU1-15, BLTP3B-DT, TULP3, CENPA, TTLL4, GALNTL5, CEACAM16-AS1, ABCA3, PDE4DIP, LINC01770, ZSCAN25,
RNF187, TET2, SULT1A1, PALM3, AC010907.2, RAB43, IL13RA1, ADH4, SLC40A1, ENSG00000273049, TEX264, CPAP, ZNRF3, CSNK1D, TIMM13, NDE1, DNASE1, KCNS2, MBTPS1, INHBE, AC093512.1, ENSG00000280233, PDCD7, NUP58, CITED2,
HSPBAP1, INO80D, ZNF91, API5, C6orf120, AARS1, ENSG00000258728, ENSG00000267986, CLUH, COX6B1, TIMM23B, STS, RNU6-645P, LOC124904154, TNKS2, STK11IP, MAG, PMS2P4, MAPK13, ENKD1, NECAP1, ENSG00000272438, ENSG00000224616, PLEC, ANKRD31,
URAHP, CEBPZ, LCMT1, ZNF76, ESPN, RNA5SP60, SRCAP-AS1, ST3GAL6, MSL2, EFHD1, LOC124903567, ZNF165, FAT1, FGFR3P6, KCTD14, SLC35D2, ZNF213, IER2, USP10, RPS6KA1, SUMO1, AL354813.1, SPA17, ENSG00000227722, ITIH2,
NOLC1, PMS2, GHITM, TPGS1, NECAP2, RPRD1A, SEMA4C, CEACAM1, LARS2, SERPINF1, LINC01775, GDPGP1, ENSG00000253720, DECR2, SLMAP, ATP5MJ, HDAC4, YIPF6, JPT2, UCHL5, ENSG00000248235, RNA5SP492, CDCA2, SEMA3B, IL6ST-DT,
CCL20, NHLRC1, ENSG00000196205, NOS3, FMNL2, SF3B1, SPIN3, DCAKD, UGT2B4, GRIN1, HSPA5-DT, RIPOR1, POLR2J, UTS2B, PDE5A, MRPL37, ESRRA, MYO18B, TSSK3, ADGRA3, ARG1, VPS52, ZNF19, PARP1, HSD52,
TARID, ENSG00000235280, SNX3, PTPRG-AS1, CATSPERD, CDK19, LRRC15, RNF43, TMEM129, PPM1H, RTEL1, ZNF248, DENND6A-DT, PDPK1, BDNF-AS, RSPH10B2, AC067930.1, POP1, FBXO43, AL357033.3, ADCY9, CRB2, KRT7-AS, TMEM63B, CABLES2,
ENSG00000278400, ORM1, FRMD5, ODAD1, RPL23, RTL9, EXTL3, DNAJB6, SLC16A3, FLNA, H3C10, BORCS5, VTRNA1-2, IER5L, MPZL2, KDM6B, HIVEP3, TNFRSF10B, TLCD3B, NSUN6, SYNE1, GUSBP1, PKM, RCL1, RPL31,
TMEM45B, KIF11, EPB41L5, CCDC144CP, TAF6L, PRPF18, AC013436.1, LINC00845, Y_RNA, TUBB3, TTR, REST, MYCBPAP, LOC100289230, RN7SKP57, EIPR1, AL023806.1, AL117378.2, NDUFV1, KCNC3, GSKIP, TJAP1, MED15P9, TMC8, SOD1,
GON4L, HCN3, NHSL1, HOMER2, DDX59, MRPL14, DDX11L5, BCDIN3D-AS1, ETV5, WDFY1, TRMT11, SIK2, TOR4A, WIZ, OR4K2, PDLIM2, ASB8, ADAMTS7P4, SCGB2B2, MRFAP1L2, ZNF570, ANKRD1, AGAP1-IT1, PTPRS, RPE,
BPIFA4P, FAM133B, MAHAC, KATNA1, PLK2, ENSG00000280277, HPR, SCRT1, FA2H, ALKBH7, RPL18, HMGN4, NEK11, GABBR1, ACTR5, DHRS13, DEGS1, LRIG3-DT, PEX11B, SCYL1, POLE2, TST, ZFP69, B4GALNT1, ENSG00000260249,
PLA2G6, LINC02280, AC004839.2, ZC3H10, INTS14, SNORA24, MAP2K1, MTARC1, RAB5IF, FBXL12, PPFIA3, TTC7A, GLUD1P2, XRRA1, CLUL1, PTGR3, ZSCAN12, RNU2-63P, PGBD5, PSME4, TM7SF2, UHRF2, ENSG00000273998, LOC124900562, AC106874.1,
BX284668.6, USP47, PFN1, PHF23, ENSG00000251583, PSMC2, KATNB1, CLP1, ENSG00000235354, CLIC1, ZNF84, WSB2, TMPO, RBPMS-AS1, MANEAL, PDIA5, DET1, CLPX, ENSG00000280607, AC092720.1, ENSG00000213486, CPLANE2, HIST1H3C, YTHDF2, AC012291.2,
CMC2, FOXRED1, LOC107984851, UMPS, SWT1, ALKBH2, FAM86B1, ZBTB21, M6PR, VASP, RPL36, AP001107.5, TIMP2, SGK2, NIT1, SKIC2, PRDX3, ZNF217, ZDHHC1, PLXNA2, MYL6, TEN1, SORD2P, KLF3, FBXO6,
ZNF282, NUDT8, RSAD1, AC133919.2, AC010654.1, AQP6, BCL2L2, AGO2, MYO1B-AS1, UBE2Q1, MRPL22, ZFAND2B, PPP1R37, PDXK, THAP5, TMEM59L, LNC-LBCS, ENSG00000237879, ZNF284, SLC2A8, AL357140.2, DEAF1, ZNF425, AC004908.2, PIP5KL1,
NHERF2, MIR1224, FOXO4, TIGIT, DNAJC19, ESRP1, ZNF608, AC090826.2, SCG5, KMO, CLN8, ENSG00000269026, MGME1, LINC01586, SLC22A23, TBL1XR1, ENSG00000275674, TVP23C-CDRT4, HIBADH, CCDC68, GEMIN7, MARCHF6-DT, AMT, RNU6-490P, KCNF1,
CCDC83, PDLIM7, OSCP1, PLEKHG4, SRGAP2, ELFN1-AS1, RABL2B, AP000781.1, RBBP8, ATXN1, ENSG00000279901, LINC01970, VEGFA, AC019197.1, GALK1, RNU7-160P, PHKG2, MAP3K13, AOC2, KAT6A, RBM45, MTRF1L, LFNG, HNRNPAB, SERPINB8,
OGFR-AS1, ATP8B1-AS1, ALG8, ENSG00000266929, AKAP1-DT, TRAPPC14, POU6F2, LENG9, BAIAP2-DT, ZBTB41, ZNF460, TRIM15, C1orf35, MAEA, SNORA74C-1, AJ009632.2, ZFAND6, MEX3B, LMTK2, NAT10, CIRBP, CRYBB2P1, C11orf65, PDGFRB, MYCBP2,
AC110769.2, RPS20P28, ACSM2B, MTUS1-DT, C3orf36, SAT2, IGSF23, WHAMM, RNA5SP146, AL139384.2, MIR101-2, TNFRSF21, ENSG00000224093, GTF2A2, WDR74, AMBRA1, OSGEPL1, TTYH1, NPC2, ENSG00000225292, ENSG00000271086, ZNF552, PPID, CIT, MED22,
SOS2, SH3BP1, ENSG00000228903, FASN, MZT2A, Z93930.3, YIPF4, GTF3C1, SOCS2, LINC02275, TAF15, LINC02851, WNT10A, ENSG00000228816, PARP10, PDS5B, RNF111, CHST12, NFKBIB, COPS7A, STK3, SPCS2, ARHGAP26, AC074327.1, CYP4F11,
NR2F6, ENSG00000257379, CLK1, DFFB, PARD3, CDV3, ALG13, MRPS18C, KCTD3, RXFP4, HS6ST1, SP5, RUVBL1, MRPL46, AL353581.1, ISG20, EHMT1, RAD1, KCNC1, TNFAIP3, FKBP1A, SLC46A1, TMTC3, LSM4, MAX,
INO80B-WBP1, ATXN3, LMF2, RING1, LINC01876, LGR5, DKK1, SLC17A2, TMEM65, EXTL3-AS1, TMEM263, SLF2, ENTPD5, ENSG00000232874, DNTTIP2, EXOC2, GLUD1P3, ENSG00000259171, ABTB3, NPC1, GANC, SLC26A6, RPL37, VKORC1, ERCC1,
CGGBP1, CHRNB4, ENSG00000277349, MST1L, ITGB7, GALT, SMPD1, AIFM2, RSRC2, CNPPD1, H1-9P, TRAPPC2B, ENSG00000267740, APOL1, TSNAX-DISC1, ENSG00000279068, LOC102723834, DRG2, COX4I1, NAA15, DDX39B, NEU1, RN7SL736P, AC009812.1, SMC3,
ADISSP, BMAL1, IL7, SOX9-AS1, ABCA17P, GHDC, PRXL2B, HDAC11-AS1, AL645608.1, ENSG00000252200, CYP4F12, PURB, CRLS1, EAF1, AC114401.1, UBE2Q2P1, ENSG00000245322, MEF2A, PYGM, PASK, CNST, GCC2, ALG10, RPS3, GPR35,
ERCC6L2, FAHD1, MPIG6B, HMGCS2, ENSG00000283635, ABALON, HNMT, PRLHR, SIRPG-AS1, ENSG00000172014, ZNF646, DAG1, MTERF1, SKIL, ANAPC1, LRMDA, ARFRP1, ENSG00000279584, AP3S2, HEMK2, PPM1K, SIX1, RPL23AP7, EFCAB10, ENSG00000237601,
POLD3, LUC7L3, PSAT1, DOLK, RPL31P24, IDUA, NUP54, MDM4, FXYD5, RAP1GAP2, ENSG00000258653, SLC9A7, TUBB2A, MBNL1, LRRC23, LHX3, AP1G2, ENSG00000257355, RAD52, LOC112267969, C5orf15, KDM4C, KRCC1, SAPCD1, ZNF232,
CASZ1, STK32C, ENSG00000282870, SLC25A38, SCML2, MOB3C, CYP1A1, AC134682.1, SLC27A5, AL139807.1, PRKCQ, SNX17, SH3TC1, RNF7, BCL7C, LIN52, ASTL, USP4, ZCWPW2, ENSG00000276784, CCDC121, TTC23L-AS1, LINC02363, ABTB2, IKZF4,
ACSM3, URGCP, RETSAT, IDE, MIR3622B, ACSL1, MRPL39, RNU6-316P, SEC11A, DHX16, UBR1, RANBP6, SRSF2, EIF1AD, LOC101929488, MTRF1, LOC124902453, MIR5708, LINC01291, STOML2, CNTN2, ALYREF, AC137630.3, PHB2, KDSR-DT,
ADD3-AS1, KLF10, LOC105372705, MAPK1, AL589990.1, NCAPG2, CNTNAP5-DT, FKRP, TOR1A, RPL35, Z82244.2, LRRC8D, ADGRG1, CYP21A1P, ARL14EP, ENSG00000272762, ACSL6-AS1, TAFA5, UNC80, SMAD3, DNAH7, NISCH, DNAAF19, MTAP, ZC3H4,
TNRC6C-AS1, LGR4, LZIC, RBAK, DUSP13B, KRT18, VNN3P, ADCY10, THTPA, UBE2T, ENSG00000258620, HSPD1, RTKN2, ESRP2, NOP58, SPTBN1, SELENOP, SSBP3, MAP2K3, ENSG00000273015, AC254633.1, METAP1, CD22, VPS11, TMEM183A,
UQCC4, FBXO2, AJAP1, AL161891.1, LINC02008, CDK12, ENSG00000277072, FASTKD1, AL807752.2, SPECC1, CRCP, GRK4, CAPRIN2, RNU6-9, SLC39A4, BCAT2, STAG3L4, SLC44A4, LAMP1, SCAPER, CCDC86, MIR3928, ENSG00000267314, ZNF687, ENSG00000220804,
TMEM255A, HOOK2, ENSG00000233998, ELANE, PSMB3, A1CF, CTDNEP1, ROCK1, RRM2B, SUMF2, WTAP, ENSG00000204709, ENSG00000270549, RPS29, TRIM35, PDP2, ACAD10, ENAH, COX20, FBXO15, NSUN3, NR1H2, NELFA, IL17RB, BUD13-DT,
PLOD2, ATP6V0A2, AC074286.1, CDC34, TENT5A, ZNF321P, ZNF623, RPS15A, NEK1, MYRFL, HYAL4, NSA2, CDKL3, AFMID, DMAP1, TMEM167B, FYN, FCHSD2, MMUT, DNAJC9-AS1, ELK3, SRPK1, TMOD3, PLEKHA8P1, CEP295,
ENSG00000280890, TSPEAR-AS1, SAT1, FLVCR1-DT, RNU6-1276P, MARCKSL1, ATP2B4, HGSNAT, LOC100422020, AC125613.1, TCEA3, PPT2-EGFL8, LINC01126, ANTXR2, HINT3, PLEKHF2, ORC6, UBAP2L, ABHD18, FBN3, GOLGA1, RPS13, NKAPD1, MAP3K11, MIR100HG,
NOA1, SNHG19, LOC100130612, LRRC27, CISD2, TAF9, PTCH1, RUSF1, CFAP54, LRRFIP2, BMF, TP53TG5, AL031274.1, SLC25A18, ACAD8, POU6F2-AS1, AL008635.1, BEST1, ATG101, EEIG2, VAC14, LOC124904695, ANGPTL8, ICE1, DENND1C,
ENSG00000245468, ELOVL2, GVQW3, NGRN, TMEM250, TADA3, PRIMA1, RN7SKP92, CRIP1, CACNA1A, ENSG00000259060, TFIP11-DT, ADGRB3, RNU7-1, ANKRD2, ENSG00000275198, CDC25B, DGKD, BMP4, ASB1, HNRNPL, TAF1A, FBXO4, INTS6-AS1, KDM3A,
YIPF2, MTFP1, TRAPPC3, TAB1, XXYLT1, EDEM1, EMILIN2, HIP1R, NXN, SP6, AC064801.1, AKAP19, MYLIP, XPO7, GTF2H2C, ZNF232-AS1, LCA5, SNHG25, HMGCR, ZNF296, LOC124904048, POLR1F, ABHD2, TFF1, CES1,
SCUBE1, H4C4, MIR4673, HNRNPR, PLD1, EIF3D, FGF9, RORA-AS1, HIVEP2, POMT2, SLC6A8, RITA1, PCBP1-AS1, TMEM14B-DT, ENSG00000215158, UPK2, ENSG00000268186, S100A4, NUP42, AL050320.1, CRYZL1, R3HDM2, TOB2, UBE2E1, TAF5,
KALRN, RAB33B-AS1, SEC14L6, SEH1L, ENSG00000218175, DRAM1, DRAP1, CNIH2, RBM17, VIL1, RBBP5, IFFO1, AC116036.2, ENSG00000275981, ACP1, LRRC75B, STX18-AS1, JUN, AL355482.1, RNA5SP21, CRYM, ZNF564, SLC25A1, BMS1P4-AGAP5, ENSG00000184220,
NHP2, CTNNAL1, ABHD13, COL2A1, ENSG00000260914, MTF1, ENSG00000237494, SSR1, FAM227A, PIKFYVE, HHAT, STIM1, ENSG00000169093, PSMB6, SAC3D1, C5orf24, WDR5B, SMTN, LINC01629, NIP7, NT5DC2, AC068580.1, IFI27L1, MTMR11, LCAT,
PSMD4, ENSG00000255992, MISFA, EPCAM, RETREG2, ABCA9, TRADD, MAPK6-DT, LINGO1-AS1, PPARD, NODAL, HLA-F, LINC00870, MAP2K2, ENSG00000176912, UBR3, YWHAG, CFAP52, PIGU, IDH3A, SQSTM1, AATBC, RNA5SP456, NOTUM, DSC2,
SMARCA4, GTF2B, ENSG00000228620, NUP107, TXNDC11, ZNF606-AS1, ALS2, SRGAP3, GUSBP5, PSD2-AS1, ZNHIT2, CEMIP, NDEL1, SPECC1-DT, SPATA13, RRAS, TRMT61A, TNPO1, EXOC7, RNU1-6P, CYB5R3, PODXL2, RND2, SNORD34, WDR83,
DRC3, SLC39A13, KCNJ11, PRKAB1, AC026191.1, AC022400.4, C5, LRRC41, CDK11B, CBFA2T2, IFITM3, ENSG00000279613, DNAJC25-GNG10, GIT1, KPNA7, DCTN2, RGS20, KIFC1, COQ9, ENSG00000256448, OARD1, CHST9, MRM1, PTPA, H3C13,
NSL1, LAMP2, MAST1, ZNF121, PCCA, NLRC5, R3HDM4, TMEM14C, MTHFR, RCC1, SMAD5, ENSG00000215878, ABCA10, RCHY1, ENSG00000250622, LOC101929609, SLC1A5, NCOA2, ADGRG3, KMT5B, ARID2, PIP5K1B, L3MBTL4, PAQR7, ZBTB6,
ENSG00000271284, HEATR5A-DT, ENSG00000258285, RASAL2-AS1, ARHGEF2-AS1, NOP14, FZD4-DT, ENSG00000238150, SACK1D, MRPS15, HRG, AC083843.2, LRP11, NBR1, PACSIN2, HDAC11, CDK5RAP3, SMARCAD1-DT, ENSG00000278144, PFKM, TMEM44, RN7SL521P, RNA5SP237, CEP19, WDR90,
S100A13, SNHG3, SNORD3J, SEPSECS, ITPR1-DT, TRMT5, AC015802.4, KCTD21-AS1, CFL1, ENSG00000224465, ABCB7, AC005224.1, UCP2, LOC101928893, CFAP46, YBX2, CXCL12, SIRT1, ENSG00000248050, RAB17-DT, KAT2A, CIAO3, GSTCD, KNG1, ZNRF1,
BICDL1, EIF4E2, WDR91, SLC35F6, ENSG00000265257, NBR2, ENSG00000154874, TSEN54, ENSG00000225650, FRG1HP, SPAG4, FAM13A, RHOBTB2, ITGB1-DT, ENSG00000258527, GGA2, CABP1-DT, PCGF1, ENPP1, HSCB, LINC01409, EEF2KMT, SCAI, AC098934.4, ERAP1,
STX8, GTSE1-DT, GSN, MIR7973-1, JADE2, SEPTIN1, GOLGA4, FKTN-AS1, AC245140.2, APOA1, TBC1D8, ENSG00000257878, DHFR, CDC5L, ZNF770, STARD4, SRSF9, LINC02166, NDUFAF6, NEURL2, ENSG00000273272, AGAP3, PLEKHG5, ANKRD40, LOC100505985,
AGAP2-AS1, NPY1R, ENSG00000231188, ISOC1, FUCA2, DCAF17, ZNF23, CAPZA2, NOP56, PSMD14, NUFIP1, PKD1P6, ITGAL, LRP1-AS, AC092431.1, ZNF500, MAPKAPK3, NUCKS1, NFIC, LDB1, PLEKHA2, ENSG00000259774, TNRC6C, AC021016.3, ENSG00000259347,
YWHAQ, MGAT1, DIDO1, SNUPN, ABCG1, RNU6-92P, MMEL1, TBC1D1, WASHC2C, QTMAN, NFE2L1-DT, TTF1, SEPTIN7P1, LOC124909425, JSRP1, AC004895.1, PIK3R2, ENSG00000250767, ENSG00000275161, DIAPH3, LOC101926907, RPSAP54, CEP164, C6orf136, VPS29,
ERF, MIR4531, TSEN15, TMEM222, AC022498.1, MKNK1, S100A10, C12orf43, ZNF615, ENSG00000275688, PEBP1, CRYBG1, CDC37L1-DT, PRDX4, ENSG00000281311, TMEM230, BTBD1, OXSM, TPR, VPS72, UROS, TMEM63A, ZMYND10, PDS5A, AC023906.3,
AC125494.1, MIR6771, PSTPIP1, GATA6-AS1, ZER1, PCBP1, TBC1D8-AS1, NR6A1, STAT2, PDLIM5, ITCH, NBEAL2, AC024581.1, CD8A, AC008121.2, XPOT, AC026803.2, NT5DC3, CFAP61, NEU3, ADRA1D, ENSG00000279930, SRPRA, XBP1, ENSG00000280303,
C8orf82, NELFE, LOC105374308, MRPS2, TLE3, TMC4, DCUN1D5, ENSG00000269476, ENSG00000253257, CCDC150, ENSG00000267751, LINC01511, TSR3, SPIRE1, AP4B1, AC132872.1, CRYBG3, MRTO4, RNF128, WFDC3, DELE1, AC025271.3, PRPF40B, CNOT10, TMEM150B,
ENSG00000218363, GRINA, APOF, AL691482.3, POU2F3, THUMPD3, RDH10-AS1, CDK6-AS1, S100A14, RPL11, GSE1, ENSG00000258186, TCP1, ENSG00000267239, RMDN1, PELI1, DQX1, PMS2CL, DHCR7, METTL22, ARMC6, MYOM1, QTRT2, OAT, ELP3,
ENSG00000276470, NR4A1, PAM16, FAM66C, MAST3, FAM184A, KSR1, SLC9A5, ATG5, FAM110A, CDK13, AL161668.4, SMARCAD1, ALDH3B1, KRT7, ATRN, ENSG00000257818, CTBP1, APBA1, SLC9A3-OT1, CT62, MOB1A, DEPDC7, SELENOM, NEIL2,
GMEB2, SELENOH, ID3, ENSG00000250678, AC005342.1, MTFR2, LEKR1, ZDHHC8, AC140118.1, EBAG9, PRSS12, LOC124904242, ISY1, ZNF790, ERVK3-1, SMAD3-AS1, C19orf73, TSKU-AS1, NNMT, UBAC1, HEY2, FBXO46, DUT, FAM227B, LINC02499,
CLASP1, TM2D1, DIAPH1-AS1, FUT5, P2RY2, MYBPC1, C4orf46, IL32, COMMD9, BCO2, PSMD2, RTF2, SNORA16A, ENSG00000279609, PARP16, CHD6, EEF1B2, AC100835.1, TMEM203, ANO10, TMEM266, TRNP1, CDR2, DPH7, GCC1,
AFM, HEXA-AS1, CNIH4, ENSG00000257052, CHRAC1, ENSG00000231304, ARRB1, FGG, SLC67A1, KRT10-AS1, TRAF6, KLHL5, NOL7, PDE11A, AFG3L2, PLS1, TMEM106C, SYPL1, TRIM25, RPH3A, MIR6781, GAS2L3, SHOC2, THYN1, ANKIB1,
PEX14, YPEL5, LINC02569, PIGH, FBXO21, ATP1A1, ENSG00000251151, CDH23, ABLIM3, TTC38, CYB561, ZKSCAN7, MKRN1, PNMA1, CNOT2, LOC102724023, TAF13, CCNE2, ENSG00000186301, SNX27, GUK1, RASSF5, LOC124905134, MXD1, LAMTOR4,
DDX46, ZNF236-DT, PRSS36, ENSG00000267518, ACSF2, GNPDA2, CD99, ANAPC13, SAA4, STAT4, ZMIZ1-AS1, EPHX1, MTCO3P47, ZBTB33, PBX3, PWP1, HCG9, OBSL1, ENSG00000278951, USP39, CIMIP5, PCGF5, PCDHGB4, PLEKHA8, B3GAT3,
PCDH9, NDUFC2-KCTD14, SCAND3-AS1, CST5, AL356753.1, APOB, POU6F1, RAB35, DHRS7, RNF24, PCYT1A, ACAT2, RPS25, ENSG00000264772, XPNPEP1, C1orf220, PIERCE1, TRAPPC13, AC005329.2, RNU6-287P, RRP36, PHF10, NKX6-3, LHFPL4, ENSG00000269307,
PLCG1, RLIG1, ZNF337, ENSG00000256925, TSGA10, UBP1, IQCH, DST, ZFP37, EFCAB14, TCF3, AGFG1, RPL27A, SH3BP2, PSMD1, AL353747.2, SLC22A9, OVGP1, ITIH1, NETO2, ENSG00000253852, UGGT1, PSMG4, PRR13, COMMD4,
ZNF101, NOP16, DNM1L, UTP11, SLC17A9, TYW3, H2AC15, ZNF205, YBX3, SPAG9, RRAGC-DT, POLR3A, SLC39A5, AC084018.1, AC100778.3, ENSG00000234690, FERMT3, NECTIN1, PRRT3-AS1, FGGY, NFXL1, IRF2BPL, ZNF624, ENSG00000228288, ITSN1,
UBA5, IFFO2, ADCK1, ENSG00000279423, LINC02259, AC007780.1, CCDC12, ENSG00000257808, CSNK1E, INPP5D, HPS3, LAIR1, HEMK1, SCNN1G, C2CD4A, AC134312.6, ZNF596, MTLN, DNAJB4, SLC39A11, ENSG00000278998, ALB, KDM7A, PHLDA1, TMEM69,
ENSG00000283619, APPL1, AC068675.1, GALNT2, ABT1, EDC4, ENSG00000233044, ZNF487, CHSY1, MIR4317, LIMS1, MRPL20, LOC100420879, PROCR, ERCC5, MRPL28, DAP3, HOXA5, ENSG00000254842, USP9X, SEC23A, ZNF503-AS2, DDX1, SETD1A, ANXA2,
TBC1D31, CLDN7, UBE2F-SCLY, ZNF776, ICE2, ENSG00000228327, MUS81, MATK, INKA2, PIGO-AS1, IGHMBP2, PDF, VPS16, KDM5B, PTPN12, SHLD2, UQCRFS1-DT, GTF2H4, HEBP2, SLC38A11, CLU, ARL4A, TAMALIN, AC005785.1, MCM7,
SAXO2, ENSG00000267490, EML2, PKIB, USP2, PON2, ENSG00000274922, RAD17, ENSG00000260093, BRCA1, MIR3663, ENSG00000258665, CNOT8, HM13, NMT1, WWOX, SUN2, DEF6, MIR132, KPNB1, HEXIM1, ITSN2, CDK4, MSANTD3, B4GALT3,
VTRNA1-1, MIR2113HG, TMEM51-AS1, LYPLA2, CNOT11, HUS1, ETFBKMT, ABHD11, SNF8, AKR1B10, NACA4P, TERT, GPCPD1, KRT8P46, STAT5B, IQCN, MBD5, KEAP1, AUTS2, ENSG00000279140, TIGD2, ZCCHC9, GSR, EPB41L2, KCTD8,
AC245014.1, COPS6, ZNF44, PTPN9, CDC20, ZNF184, TBCCD1, RAB26, JMJD7, ZBTB26, MDH2, COL18A1-AS2, TTC23L, RBFOX2, CDKN1A, PNPLA8, RABGGTA, SYNGR3, CDK10, ENSG00000111671, ALAS1, FXYD6, CDIP1, ALDH6A1, COL4A3,
ARHGEF10L, PTK2B, CBX7, ENSG00000100101, PFKFB4, DCAF16, RN7SL525P, TRAPPC5, PRIM2, DYM, CEP350, ENSG00000260729, BTBD18, ZKSCAN8, MAN2C1, ENSG00000196295, MTRR, GMPS, CCNB3, PPP1R3C, AC005972.1, FBXO31, GPRC5D-AS1, ENTPD6, ATP7A,
TOMM5, PPP6R3, CDKN1B, FKBP9, RPL7A, ENSG00000276718, LINC00680, AL034428.1, HSPA1A, ZNF780A, PDK4, COMMD1, KMT2C, ENSG00000269139, RPL9P14, SERF2, WEE2-AS1, RNASE11, PON3, NIBAN1, MBNL3, PRKCZ-DT, ARHGEF37, OTUD6B-AS1, RPP40,
TSLIG1, FPR1, MC5R, LOC100128362, KAT14, SLC1A4, BORCS8, WDR73, ADPRS, WDR86, ADAT1, ENGASE, CUL4A, SAFB2, ENSG00000243243, AC022784.6, CRACD, KDSR, RBMX, TIMM44, YY1AP1, ENSG00000256950, ABCA7, TMEM82, VWA7,
AC011005.4, SMARCD2, ADAM17, MRPS21, AC005920.4, ENSG00000224321, ENSG00000215110, AC026401.1, ENSG00000167774, RAB3IL1, LMBRD2, COX7A2L, DAZAP1, SLC7A5, MAT1A, CEP89, TFB2M, AGBL5, ENSG00000233492, SYAP1, AOC4P, ZBTB14, UBXN2A, WDR11-DT, TMEM135,
H2AC17, RN7SL211P, LINC01322, TRIO, NUDT7, ENSG00000259910, STK40, ENSG00000116957, RNU7-183P, CCDC9, TMEM101, TIMM10B, VPS37D, IFITM2, RMI2, GPR6, ETV6, CLK3, ARMC9, ENSG00000233780, SDCCAG8, SLC6A12, TCERG1, ST6GALNAC2, CASP4,
ENSG00000268643, NSD3, APOBEC3D, IPO8, ISCA1, SLC24A1, ALDH5A1, CTCF, COG7, CHD1L, MDC1, AC142472.1, POGK, FNBP1, NEPRO-AS1, HAPLN1, TTC3, RRP7A, Z97653.1, ENSG00000231113, ZNF878, DGCR8, ZNG1F, SUGT1-DT, REX1BD,
MIR3649, YWHAZ, KIF3B, MIR148A, STAMBP, CCP110, BUD31, ENSG00000283627, PTPN3, ADH6, DMKN, G6PD, MYL6B, TRGV7, PDCD2, LRP4, IWS1, MRPS10, MKS1, C1GALT1, KRABD4, SLC7A6OS, AL355303.1, SLC39A14, SRP72P2,
ABCA15P, GIN1, SDC4, ENSG00000238221, C1orf167, ZNF292, LINC01623, LRR1, RNU1-38P, PHAX, OR2F1, POGZ, LZTS3, EVI5, RNVU1-6, JOSD2, MED15, SNORD121B, PPT1, HSD17B12, TADA1, DPY19L1, ENSG00000279602, RNF208, SUB1,
CYP4V2, NSUN5, TMEM14B, PELATON, ATP6V0A1, GPR158, AC091979.2, NEU4, C2orf76, NUMA1, ANKRD13D, ZNF562, AL445490.1, CDKN2C, TMA16, PCDHB16, AC008738.1, ENSG00000260018, ADO, GTF3C3, MRPL55, LRRC59, ATOX1, ZNF397, AC006449.2,
ADRA1A, NEK6, EYS, POLD4, INSR, KLHL7, TTC31, TAOK1, SPMIP6, GNAI3, MYLK4, DPH5, SMAD7, RNGTT, MAGI2, RABAC1, ABLIM1, IGLV1-51, AC026458.2, POMT1, PKMYT1, MED23, ENSG00000203804, ZNF767P, RNA5SP40,
TRAF2, NFKBIZ, SLC38A2, RFC1, COL16A1, SCNN1A, CFDP1, GAL3ST1, ENSG00000232546, SSU72, ENSG00000280400, CDADC1, CDC16, LNP1, SNHG5, CPNE8, ZBTB7B, TMEM51, RNF139, ENSG00000223398, CACNA2D4, GOT1, BECN1, ENSG00000227589, ENSG00000105889,
LMBR1, DNAAF5, LINC02965, TRBV29OR9-2, MIR5197, NKIRAS2, THEM6, FAM27C, PCTP, PSME2P3, WDR35, LCK, HCP5, DOK6, LINC01140, LINC00229, SERPINA11, TTC9C, SMG7, IKZF5, ILF3, TACO1, PPP1R9A, BCAM, MAP3K9-DT,
POC1A, AC105105.2, ENSG00000229291, SNRPG, AC114730.1, RPS4Y1, MTHFSD, ZCCHC10, AC078880.1, AC027801.1, LOC124906195, GUSB, AL118558.3, ADSL, PAPOLG, LGALS1, AVPI1, SCAT1, RXRB, ZNF563, LOC105370777, ABCC2, AC091179.1, LINC-PINT, PRCC,
AC025048.1, ENSG00000178081, SPTBN4, PLA2G4D, ASGR1, DIP2A, TMEM169, NDUFAF3, EIF4A1, ACOT6, NUP153, PFDN2, YWHAE, ZNF84-DT, AC008592.2, NFYB, SMPD3, RRP1B, COX14, ENSG00000279742, STXBP3, FAT3, PPP3CB, RIPOR2, ENSG00000265028,
TRUB1, UTP23, CDC25C, SYNJ1, IGDCC4, UBA52, PPP1R9B, LAPTM4B, CA8, EXT2, IRF3, SRP68, KNTC1, LIMCH1, MIPEPP3, ENSG00000159216, ENSG00000223475, PRDX1, RBM26-AS1, BTBD7, DCK, ENSG00000228323, ZNF740, MGAT2, ZNF304,
HNF4A, ENDOV, LRP6, CAB39, NDFIP2, CEP120, TINAGL1, PLCXD1, ENSG00000273179, AL356309.2, LGR6, ENSG00000222024, LINC02722, IGF2BP2, AL732314.6, TMEM184A, ADPRHL1, CCDC124, SPIDR, CARD19, ATP5F1B, CADM1, IMP3, ZHX1, PITPNM1,
PRP4K, IMPDH2, RPS18, AL603840.1, MRPS23, KIF1B, RPL19, PDPR, ENSG00000244627, SMC4, NTAN1, TOR1AIP2, FIS1, ABCD4, PPARGC1A, TRIM47, TPX2, PPAN, CHRNA5, ZNF280A, ENSG00000236514, ATMIN, USHBP1, ENSG00000225511, SND1,
SNORA13, SMG1P1, ENSG00000271040, SANBR, AP001880.2, ENSG00000258256, CTXN2, RNU4ATAC, NDUFA11, NKAIN4, ENSG00000279407, ADAT2, ARHGEF7-AS2, ENSG00000249763, WDR43, MHENCR, SPTLC1, MYG1, ZNF551, AL161938.1, NCOA5, LNCTAM34A, RBP4, TMEM216, PIGB,
TNIP2, VILL, PEX12, FNIP1, G6PC3, AP5M1, ENSG00000256632, ANAPC5, ENSG00000235308, CARS1, PPP1R15B, FBXO25, SNORD45C, H1-10, SLC41A3-AS1, TBC1D2B, RARS1, VPS13D, JAML, TDP1, RNU6-433P, CFAP57, SLC71A3P, STARD10, DHDDS,
ZGPAT, CASC3, ADGRE3, TSHZ1, MAST4, TMEM72-AS1, RNF38, ENSG00000166848, MAML3, CCDC174, FUCA1, UICLM, TAF1C, SRRT, GPRC5C, ERGIC1, APOBEC3F, AC002064.2, ENSG00000244619, HIKESHI, SLCO4A1-AS1, ENSG00000214439, EXOC3L1, RNF149, ENSG00000156273,
RNFT2, RBM8A, AKNAD1, CEP131, AC026401.2, ACYP1, PSPC1, SLC16A13, RABL2A, VPS28, PKP4, RASSF1, PRO1804, AC133550.3, DRG1, PURPL, WDR5B-DT, SNX31, ZNF792, C5AR1, MYLK3, NPPA-AS1, RNU6-599P, LINC03100, PTP4A2,
ENSG00000230731, LOC124903372, ACVR2B-AS1, CRISPLD2, C11orf91, UBXN10, BCRP8, MIR762HG, ENSG00000261220, ENSG00000230570, LINC02985, INTS4, FAM228B, TBC1D16, NEK2, HISLA, VPS4A, ENSG00000258474, TESC, UNC79, EPB41L4B, LRSAM1, ZNF263, BMS1, AC083900.1,
PELP1-DT, RPL23AP79, ENSG00000258887, CFAP77, IL6R, N4BP1, SMIM14-DT, ENSG00000263219, GBX2, TRAPPC4, SLC2A9-AS1, GET1, USP34, EHHADH, AZI2, MAFF, AIG1, FABP5P3, ACACA, ITPR2, POLG, UGP2, COL9A2, C20orf203, ZFYVE27,
LRRC40, AC013762.1, MEA1, DUT-AS1, MTARC2, SH2D2A, CADPS, MFF, COA6-AS1, ZNF621, ENSG00000243491, SPRY1, NLRP14, CSNK1G2, SPATA12, WDR18, MTMR12, CCDC69, SNORD33, TMEM186, CEP57, CUL3, AL353708.3, CCDC34, OSBPL6,
SCN9A, ANKMY2, EXT1, HIGD2B, KRTAP5-7, UBE2L3, LINC01843, ENSG00000261147, ENSG00000228572, ENSG00000273171, NDUFV1-DT, SLC22A11, SFI1, AC027277.2, RPL9, USP3, LINC02950, ENSG00000253893, FAM234A, CCAR2, SNTG1, EIF4EBP2, IRF9, SH3D19, PFDN1,
SYNRG, H3P41, B4GALT2, LOC729732, MFSD11, TGIF2, PTPRH, CNIH1, BRIX1, RAPGEF5, EHD4, CMTM8, SECTM1, RGP1, SOCS4, CCHCR1, ALG1, PLBD2, STMP1, ENSG00000279488, RNF123, SPPL3, ABHD16A, ENSG00000252139, PIM3,
MIOS, PNISR, AC244453.2, AL390066.1, AP001269.4, BZW1, NCOA7, ENSG00000232202, RELT, COMMD2, LIPT1, PLA2G4E-AS1
